# PD168231

Organism: Homo sapiens
Source: Probes & Drugs

Targets (4):
- EGFR (epidermal growth factor receptor): covalent; biochemical pActivity 8.96
- ERBB2 (erb-b2 receptor tyrosine kinase 2): biochemical pActivity 7.89
- HDAC1 (histone deacetylase 1): biochemical pActivity 7.36
- HDAC2 (histone deacetylase 2): biochemical pActivity 7.58
